Cell type: GZMB+ T cell, Bile duct, Cholangiocarcinoma
Species: Homo sapiens
Database: CellMarker 2.0
Papers: PNOC Expressed by B Cells in Cholangiocarcinoma Was Survival Related and LAIR2 Could Be a T Cell Exhaustion Biomarker in Tumor Microenvironment: Characterization of Immune Microenvironment Combining Single-Cell and Bulk Sequencing Technology. Frontiers in immunology 2021 (PMID 33841428)
Tissue: Bile duct
Condition: Cholangiocarcinoma

Marker genes (13):
- CD3D (CD3 delta subunit of T-cell receptor complex): experiment (PMID 33841428)
- CD69 (CD69 molecule): experiment (PMID 33841428)
- CD8A (CD8 subunit alpha): experiment (PMID 33841428)
- CD8B (CD8 subunit beta): experiment (PMID 33841428)
- GZMA (granzyme A): experiment (PMID 33841428)
- GZMB (granzyme B): experiment (PMID 33841428)
- GZMH (granzyme H): experiment (PMID 33841428)
- GZMK (granzyme K): experiment (PMID 33841428)
- IFNG (interferon gamma): experiment (PMID 33841428)
- IL10RA (interleukin 10 receptor subunit alpha): reported as IL10R; experiment (PMID 33841428)
- LAG3 (lymphocyte activating 3): experiment (PMID 33841428)
- LAIR2 (leukocyte associated immunoglobulin like receptor 2): experiment (PMID 33841428)
- PRF4: experiment (PMID 33841428)
